# Regulation of Monoatomic Cation Transmembrane Transport (GO:1904062)

Organism: Homo sapiens
Source: Enrichr library GO Biological Process 2026
Set type: genes annotated to a Gene Ontology biological process
Resource: http://www.geneontology.org/

Genes (55):
- DPP10 (dipeptidyl peptidase like 10)
- RANGRF (RAN guanine nucleotide release factor)
- KCNH2 (potassium voltage-gated channel subfamily H member 2)
- GRIN2C (glutamate ionotropic receptor NMDA type subunit 2C)
- DPP6 (dipeptidyl peptidase like 6)
- KCNAB3 (potassium voltage-gated channel subfamily A regulatory beta subunit 3)
- KCNE2 (potassium voltage-gated channel subfamily E regulatory subunit 2)
- OXSR1 (oxidative stress responsive kinase 1)
- GRIN2A (glutamate ionotropic receptor NMDA type subunit 2A)
- BPIFA1 (BPI fold containing family A member 1)
- MMP9 (matrix metallopeptidase 9)
- NRBP1 (nuclear receptor binding protein 1)
- NEDD4L (NEDD4 like E3 ubiquitin protein ligase)
- KCNS2 (potassium voltage-gated channel modifier subfamily S member 2)
- KCNIP2 (potassium voltage-gated channel interacting protein 2)
- GRIN1 (glutamate ionotropic receptor NMDA type subunit 1)
- KCNE5 (potassium voltage-gated channel subfamily E regulatory subunit 5)
- WNK3 (WNK lysine deficient protein kinase 3)
- SCN1B (sodium voltage-gated channel beta subunit 1)
- GRIN2B (glutamate ionotropic receptor NMDA type subunit 2B)
- SNTA1 (syntrophin alpha 1)
- WNK1 (WNK lysine deficient protein kinase 1)
- CD63 (CD63 molecule)
- CAV3 (caveolin 3)
- YWHAE (tyrosine 3-monooxygenase/tryptophan 5-monooxygenase activation protein epsilon)
- SLC31A2 (solute carrier family 31 member 2)
- SCN5A (sodium voltage-gated channel alpha subunit 5)
- KCNIP1 (potassium voltage-gated channel interacting protein 1)
- KCNAB2 (potassium voltage-gated channel subfamily A regulatory beta subunit 2)
- KCNAB1 (potassium voltage-gated channel subfamily A regulatory beta subunit 1)
- GRIN2D (glutamate ionotropic receptor NMDA type subunit 2D)
- KCNN2 (potassium calcium-activated channel subfamily N member 2)
- UTRN (utrophin)
- KCNE1 (potassium voltage-gated channel subfamily E regulatory subunit 1)
- KCNS1 (potassium voltage-gated channel modifier subfamily S member 1)
- KCNIP4 (potassium voltage-gated channel interacting protein 4)
- DMD (dystrophin)
- WNK2 (WNK lysine deficient protein kinase 2)
- KCNS3 (potassium voltage-gated channel modifier subfamily S member 3)
- GNB2 (G protein subunit beta 2)
- KCNG1 (potassium voltage-gated channel modifier subfamily G member 1)
- NRBP2 (nuclear receptor binding protein 2)
- KCNG4 (potassium voltage-gated channel modifier subfamily G member 4)
- ATP2B4 (ATPase plasma membrane Ca2+ transporting 4)
- KCNIP3 (potassium voltage-gated channel interacting protein 3)
- SUMO1 (small ubiquitin like modifier 1)
- PTPN3 (protein tyrosine phosphatase non-receptor type 3)
- CACNA1D (calcium voltage-gated channel subunit alpha1 D)
- HRC (histidine rich calcium binding protein)
- DLG1 (discs large MAGUK scaffold protein 1)
- STK39 (serine/threonine kinase 39)
- KCNG3 (potassium voltage-gated channel modifier subfamily G member 3)
- NEK4 (NIMA related kinase 4)
- FGF12 (fibroblast growth factor 12)
- SLMAP (sarcolemma associated protein)
